Organism: Homo sapiens
Source: Harmonizome dataset GWAS Catalog SNP-Phenotype Associations
Set type: phenotype
Association: gene-phenotype associations by manual GWAS curation
Measurement: genetic association by data aggregation from genome-wide association and other genetic association studies

Genes (25):
ZNF385B, MAML2, BAZ2B, GRIA1, ESR1, KCTD1, ACYP2, DEGS2, ATF1, ARL5B, MARCHF10, CHRNB4, PLCE1, LOC650157, PARP4, TANC1, OCM2, CDH4, CLSTN2, RAP1GAP2, SIN3A, RSPH6A, TMEFF2, GALNT13, CHL1

Gene list: Sudden cardiac arrest
Link: https://www.ebi.ac.uk/gwas/search?query=Sudden cardiac arrest
